Organism: Homo sapiens
Source: miEAA, miRPathDB GO Biological process mature

microRNAs (2):
hsa-miR-4260, hsa-miR-185-5p

microRNA set: synaptic vesicle recycling
